Organism: Gallus gallus
Source: miEAA, miRBase Seed family mature

microRNAs (1):
- gga-miR-155

microRNA set: UAAUGCU
